CCNJ
Homo sapiens, miEAA, NPInter mature

microRNAs (56):
hsa-miR-199b-3p hsa-miR-140-3p hsa-miR-641 hsa-miR-4255 hsa-miR-196b-3p hsa-miR-769-3p hsa-miR-148b-3p hsa-miR-26b-3p hsa-miR-600 hsa-miR-24-1-5p hsa-miR-24-2-5p hsa-miR-495-3p hsa-miR-200b-3p hsa-miR-4259 hsa-miR-450b-3p hsa-miR-1297 hsa-miR-508-3p hsa-miR-4262 hsa-miR-103b hsa-miR-4269 hsa-miR-150-3p hsa-miR-802 hsa-miR-892b hsa-miR-196a-3p hsa-miR-1179
hsa-miR-573 hsa-miR-181b-5p hsa-miR-26a-2-3p hsa-miR-202-3p hsa-miR-199a-3p hsa-miR-181a-3p hsa-miR-33a-3p hsa-miR-30e-3p hsa-miR-30a-3p hsa-miR-4458 hsa-miR-126-3p hsa-miR-4275 hsa-miR-4307 hsa-miR-200c-3p hsa-miR-1304-5p hsa-miR-548u hsa-miR-4465 hsa-miR-200a-3p hsa-miR-181c-3p hsa-miR-107 hsa-miR-944 hsa-miR-103a-2-5p hsa-miR-98-5p hsa-miR-1236-3p hsa-miR-376b-3p
hsa-miR-499a-3p hsa-miR-429 hsa-miR-621 hsa-miR-4500 hsa-miR-181d-5p hsa-miR-376a-3p
